PMC6986204 F2
Homo sapiens, Enrichr library PFOCR Pathways 2023

Study: PMC6986204
Set type: genes read from a pathway figure of a published paper
Resource: https://pfocr.wikipathways.org/

Genes (12):
- DYRK1A (dual specificity tyrosine phosphorylation regulated kinase 1A)
- GLP1R (glucagon like peptide 1 receptor)
- GSK3B (glycogen synthase kinase 3 beta)
- IGF1 (insulin like growth factor 1)
- IGF1R (insulin like growth factor 1 receptor)
- IRS1 (insulin receptor substrate 1)
- MAK (male germ cell associated kinase)
- MAPK3 (mitogen-activated protein kinase 3)
- PRKAR2B (protein kinase cAMP-dependent type II regulatory subunit beta)
- SERPINB1 (serpin family B member 1)
- SERPINB1A
- SMAD3 (SMAD family member 3)
